Organism: Macaca mulatta
Source: Gene Ontology annotations
Aspect: biological process
Evidence codes: IBA biological aspect of ancestor; IEA electronic annotation

Genes annotated directly (1):
- PAGR1 (PAXIP1 associated glutamate rich protein 1): involved in, IBA; IEA

Genes annotated directly: involved in, IEA (7):
- TBX2 (T-box transcription factor 2)
- EZH2 (enhancer of zeste 2 polycomb repressive complex 2 subunit)
- CDC73 (cell division cycle 73)
- STXBP4 (syntaxin binding protein 4)
- PKP3 (plakophilin 3)
- GLI1 (GLI family zinc finger 1)
- PAF1 (PAF1 homolog, Paf1/RNA polymerase II complex component)

Further genes annotated to more specific terms (28):
CCND3 STOX1 ADAMTS1 RGCC RRM2 MBLAC1 LSM11 AIF1 RPTOR ADAM17 CPSF3 CCNE1 ANKRD17 EIF4G1 TFDP1 RDX STIL CPAP PLCB1 LSM10 FGF10 SASS6 MTBP KMT2E CCNE2
RRM1 DDX3X CCND1

GO term: positive regulation of cell cycle G1/S phase transition
Any signaling pathway that activates or increases the activity of a cell cycle cyclin-dependent protein kinase to modulate the switch from G1 phase to S phase of the cell cycle.
Identifier: GO:1902808
Synonyms: up regulation of cell cycle G1/S phase transition; up-regulation of cell cycle G1/S phase transition; upregulation of cell cycle G1/S phase transition
Parent terms: is a positive regulation of cell cycle phase transition; is a regulation of cell cycle G1/S phase transition
Regulates: positively regulates cell cycle G1/S phase transition
Child terms with annotated genes: positive regulation of G1/S transition of mitotic cell cycle (28)
